Signaling mediated by p38-alpha and p38-beta
Rattus norvegicus, NCI-Nature Pathway Interaction Database, Enrichment Map gene sets

Note: members projected from human orthologs

Genes (32):
Atf1, Atf2, Atf6, Cebpb, Creb1, Ddit3, Eif4e, Eif4ebp1, Elk4, Esr1, Gdi1, Hbp1, Hspb1, Jun, Krt8, Mapk11, Mapk14, Mapkapk2, Mapkapk3, Mapkapk5, Mef2c, Mitf, Mknk1, Nos2, Pla2g4a,
Ppargc1a, Ptgs2, Rab5a, Rps6ka5, Slc9a1, Tp53, Usf1
